Set: PMC5589808-41598 2017 10983 MOESM7 ESM.xls-Table S6 VENN AD Vs CNT UP-GeneSymbol
Species: Homo sapiens
Database: Enrichr library Rummagene signatures
Study: PMC5589808
Set type: gene sets mined from supplementary tables of open-access papers
Resource: https://rummagene.com/

Labelled up (843):
ERCC4, MAP2K6, LRRK2, MRRF, SAT1, IL1RAPL1, GEMIN5, DHODH, ALOX15B, GPC4, NIM1K, WDR75, FITM2, CEP83, ENOX1, ANKRD42, TIMM21, RSAD1, TBX15, UBE2H, RBMS1, CD55, PIR, INHBB, MAOA,
SIK2, LIPA, KLB, PLXNA4, HOXA11, SAA2, TSHR, TNFRSF10C, UBR3, HSDL2, SESTD1, GABRE, PPP1R3E, LAIR1, KCTD12, RBMY1J, DHRS2, UGT1A6, TGFBR3, EPHA4, PRXL2A, PEDS1, CHST11, BOLA2, SERPINA3,
GCSH, PTCD3, ACSL4, ZKSCAN7, ANKRD23, LAIR2, NKRF, AK4, LFNG, RCBTB2, TRARG1, ABITRAM, F3, THEM4, SMIM3, TEX19, TTPAL, HNRNPA1, SLIRP, TAF4B, HP, AKR1C2, METRN, ABCE1, LRIG3,
EDEM3, IL17RE, FGFBP3, CYB5D1, RPL17, TTF2, PRDX4, LGALS12, SREK1, WDR86, IRS2, LRP8, LRRC39, EGFL8, CYP1B1, IRGM, PTGDR2, GRIA3, GEMIN6, HDAC4, KCNMB4, ATOH8, RPRD1A, SEC31B, FAM110B,
NCBP2AS2, TDRD9, TNFRSF10B, FPR2, FASTKD2, PTCD1, ANO3, COQ8A, POGLUT1, DEPTOR, CEBPA, MDM2, PTGER3, RRS1, CIDEC, ADH1A, PPP1R1B, ATG4C, MTHFD2L, PCDH18, PFKM, FKBP5, NUPR2, MFF, AQP7B,
EBPL, NOP14, ECE2, H2AC8, SORBS1, POP5, SDHAF3, PC, ENPP2, CH25H, VASH1, FAM162A, MIPOL1, SLC67A2, LRPPRC, ABCC3, MYH3, FAM117B, WDR3, TOMM20, HSPE1, FLVCR2, IGF2, ODR4, NOL10,
NDUFAF2, AKAP1, CYCS, FFAR3, ABCD2, HLA-DQA2, SRPX, KRIT1, G0S2, AADAC, LBR, HNRNPA1L3, ATP8B4, TCTN1, CDH13, DBNL, C1GALT1C1, TNFRSF10A, PDE4DIP, NID1, SCPEP1, HS2ST1, PPARGC1B, FAM241A, CYB5A,
RSL1D1, C1QTNF4, FXYD3, RBMY1B, RSPO2, ST6GALNAC6, NFIA, BMP6, MT1X, FAM162B, XPO5, ITIH4, IFNGR1, TIMP4, HSPA4L, SYT12, TNFRSF21, SYN2, PCYOX1L, DCN, EFNA1, HILPDA, KLRG1, SERPINI1, SLC44A1,
TAF1C, FGR, AKR1C1, CMKLR1, SLC16A4, SLC19A3, GALNT15, POLR1B, RFTN2, CHST2, HPR, IMPDH2, FAM13A, TFF2, BCL6, BBOX1, AIFM2, TMEM135, ARB2A, TCAF2, HSPD1, DKC1, ADGRB2, AMPH, SMAD6,
CEP68, ANGPT1, TMEM39A, MESP1, ABCA6, NAMPT, MST1L, LIN7A, PEDS1-UBE2V1, SLC2A13, OASL, PTGS1, PCOLCE2, CDO1, CDH15, CPS1, IGFBP2, WASF3, IL7R, SLC25A52, SLTM, SOS1, TLE1, PPARGC1A, DIXDC1,
JMY, LIAS, POLR2H, RECQL5, RBMY1C, CAT, EPOP, PDE4D, PDE3B, TOP1, FABP5P3, NPY2R, GRIN2C, TMEM100, APOD, APC2, KCNJ14, ASPA, RBMY1A1, LMO3, SULF2, ST3GAL5, TFAP2D, TFAM, AREG,
ETFDH, AQP7P3, AKR1B1, ZNF670, S1PR1, MOB3B, ALDH1L1, PTGFR, CREB3L3, CD36, UTP15, POLR3G, TMEM164, ZP1, FKTN, LMBR1, C6, ABCB6, TMEM37, KYNU, CRLF1, ST6GALNAC4, DPY19L1, PLA2G4A, THNSL1,
ARMC8, SIX1, ZNF503, LDLRAD3, NFIL3, AASDH, ROR1, PIK3C2B, SDHAF4, HSD11B1, CIB4, TNNI2, ARHGAP6, TARBP1, YAE1, CITED1, SLC19A2, CNPY2, GLCCI1, LPCAT3, SLC25A19, COL16A1, PYGB, CGREF1, TAF8,
RBMY1D, ALKBH2, SCLY, STAR, PEX11A, LPAR6, CCDC68, ALG2, S1PR3, SSB, CCNE1, RPS29, ARMC2, TRMT10C, TBC1D8, LIPE, RNPC3, ZCCHC24, WDR91, HLA-DMB, HS6ST1, RCL1, STAC2, AK4P3, PON2,
SF1, COPS8, GNL3L, HAS1, KCNE3, PABPC4, PER1, BNIPL, APOE, ACACB, PDSS1, PIGL, VKORC1L1, PKDCC, WDR12, TCAF2C, PPP1R15B, SRPX2, C7, GADD45B, PLIN1, TMEM182, FPR3, METTL8, MEST,
ACTR3B, INTS10, RPP40, TSPAN14, CRH, AGAP3, MAN1A2, TOMM5, CCDC69, BATF, GNL3, NABP1, CNR1, DGAT2, SELENOW, LUC7L3, ID1, BLOC1S4, FABP4, MTERF4, PCTP, AGPAT5, SMN2, PDCD4, STAT5A,
PI15, TMEM38B, CXCL3, METTL25, ASS1, KBTBD11, TREM1, SRD5A3, PAPPA, NANOS1, APOC1, SNX32, LPIN1, IMMP2L, GALNT18, CLCN5, CSAD, ENKUR, SRXN1, SNAPC4, VMA21, SESN1, CXCL2, TMEM259, CYSRT1,
COL4A1, MGAT3, CHRNA5, MSI2, SLC22A23, PCK1, HLA-DOA, HMOX1, OLAH, CASP7, BTG2, PRDX6, H2AC4, CXXC4, GPR155, ALDH9A1, HIPK2, PUS7, DNAJB11, MAP3K8, KAZN, AGTR1, PNP, ABHD5, PIERCE1,
HMGCS2, SMN1, ROS1, PPT1, GZF1, C1QB, MNMIP1, ABTB3, GLP2R, PLAAT3, ATP1A2, OVGP1, MRPL32, MFSD2A, HNRNPA1L2, ZBTB16, SELENOI, ELOVL5, PTPN4, HSPA1B, DNAJC25, PIK3R3, CFD, PF4, PGRMC1,
RINT1, CEP44, TMEM177, PUS3, C5AR1, MRPS25, MCCC2, FMO1, TSEN2, XXYLT1, SSBP2, SETD6, CCNH, COL27A1, CCDC181, KCNB1, TNFRSF10D, MAN1C1, ZEB2, GUF1, VCAM1, TBC1D16, TKT, TMTC1, ZBED3,
GLIS1, ZNG1E, ACO1, THSD7A, OR4D6, SMOC1, STRAP, ADAMTSL4, HLA-DQB2, CSTF2T, MMD, PLP1, TTLL12, NAXE, MYCL, TCIM, DCUN1D3, PEX19, EPB42, MST1, RGS2, ASB4, CD248, BZW1, MAFB,
TLE3, GRK3, FZD4, AZGP1, COA4, ACKR3, SLC16A1, UGGT2, ADH1B, KIF7, C1QTNF1, SLC25A51, CBR1, IBA57, KIF21A, PNPT1, PRSS36, ODAM, FOXO1, FABP5, PF4V1, NEURL1, FMO3, RGS18, ZNG1A,
ATR, OXSM, HNRNPU, ZNF354A, CPE, CMSS1, KAT2A, IL1R2, TMEM161A, MRPL50, GPAM, RAB5IF, MRO, TSKU, PLIN2, RBMY1F, AMD1, GGCT, TOB1, MEDAG, CLCA2, ABHD14A, KIAA0408, CFAP206, TTC39C,
CFAP69, GRPEL1, RIPOR3, PPP1R1A, TBC1D31, MAP3K1, ZNG1C, CES1, SRPRB, PNPLA2, ABLIM3, SAMSN1, ANGPTL4, IL18R1, POLR1C, ENGASE, SPTY2D1, MME, MAGEH1, NFYA, CLASP1, PRMT7, FAM81A, TMEM45A, ZNF852,
CLDN23, GPC6, TSC22D3, STXBP4, LAMA4, REV3L, ADIPOQ, PNRC1, RIOK2, AKR1C3, SLCO2A1, HEMK2, NR1H3, MTRES1, PABIR2, GPHN, RPS4X, AQP9, SEC14L2, LAMB3, TSR1, ADAM23, PDE10A, EFCAB3, TNS1,
RASD1, ADAMTS18, HSD17B10, BMP5, PCSK1, CLK4, TENM4, RPS6, SLC18B1, NPR3, POR, SUPV3L1, ADH1C, TXNDC5, UBFD1, THBD, BCL2L11, HES7, CADM3, HK2, ZNF174, PRKAR2B, SELENOP, MMP19, GUCA1B,
CMBL, ANAPC1, ALDH3A2, CA5B, CLDND2, EBF1, PBX1, NOP56, ACSM3, APLN, HLA-DQB1, CLXN, MEF2C, NDFIP2, PPARG, FDXR, RBP4, FKBP14, ALG3, F11R, MTURN, SAA1, TNFAIP6, ITPRIP, PIK3R1,
CREG1, PRR3, USP45, BCHE, QTMAN, ID4, MT2A, DUSP1, SPRY1, FOXC1, ACE2, CHMP1B, DNAJC25-GNG10, AOC3, PTGES, CYTL1, LPL, TIMM8A, SLC43A2, TCTN3, SHPRH, RDX, NRCAM, ACSL1, THRA,
EDNRB, NID2, KARS1, GPATCH4, S100A8, CARF, NDUFAF4, EIF4A3, NR4A2, TRIAP1, ADAM12, NUCLEOLIN, HOMER1, PDZD2, CEBPZ, PAPPA2, CCT6B, FMO2, TAMM41, RAB20, MYCLP1, ZNF397, LSAMP, PCSK5, HS6ST3,
LSP1, UQCRC2, PLPP1, SFRP2, TRMT6, MYCBP, GLA, PIM1, RBMY1E, RTN4RL1, HLA-DRA, VWCE, RMDN2, TIGAR, PCDH9, CHST1, BOLA2B, PPAT, COX11, DPY19L3, H2BC18, MTERF3, PDE8B, RXYLT1, SPINK6,
NOLC1, RAMP1, HADHB, CST11, NOTCH3, ALG6, LRRD1, IL1R1, CES1P1, PPP2R1B, MYLIP, TENT5A, ACAA2, DYDC2, XYLT1, SPTSSA, AMBP, PPT2, HLA-DQA1, RMND5A, MGST1, CDK5RAP2, PUM3, RETREG1, VAMP8,
ALOX5AP, PDK4, NNMT, PLIN4, CHCHD7, HSD17B4, AOX1, PLXND1, GPR42, TLCD4, CXCL1, ASB13, CILP, VEGFD, ATP5MC1, ORC5, TMED5, SEMA3G, SLC22A5, SLC16A6, SPON1, CCDC86, CRISPLD2, SCARB1, PTGER2,
RPL39, AKR1C4, FAM216A, LRRC8B, GPD1L, AQP7, TMEM43, RGS16, NOP16, CACNA1G, CUL4B, IL1RN, ZNG1F, OMA1, ALG8, MDFI, SLC33A1, STEAP1B, STEAP1, NAA25, PM20D1, FKBP11, IMPA2, RPS27, GLIPR2,
ZNG1B, RPL34, GSE1, FASTKD5, RPL27A, PROK1, PPIL6, HYPK, ANGPTL1, RMDN3, DHRS9, ST8SIA4, GCLC, HIF1A, FAM43A, TBXAS1, NMD3, ADGRG2
